Organism: Homo sapiens
Source: Harmonizome dataset COSMIC Cell Line Gene Mutation Profiles
Set type: cell line
Association: gene-cell line associations by mutation of gene in cell line
Measurement: gene mutation by data aggregation

Genes (262):
DNAJC27, TPX2, TBC1D10A, NELFCD, PCNX3, TAS2R20, KAAG1, EEF1AKMT1, TRIB3, ACAN, SMYD4, GRID1, ZNF106, RELN, KPRP, MYLK3, ZFHX4, CLEC16A, DLG3, CNTNAP5, KIF21B, LRRC49, IRF8, CD93, KLK3,
NOX4, SCRIB, RYK, SLC28A3, GRID2, ZSCAN5B, AP3D1, THBS1, ZNF483, BZW1, MTCL2, KDM2A, SACK1A, CLUL1, KIAA1671, MYH4, CNTNAP2, FBXO34, TTN, XCL2, BICDL1, NLRP13, PROM2, MGAM, TMCO6,
KLHL26, FBN1, KDM8, RHOXF1, USP24, ANKRD20A1, PIK3CA, OR2A14, ALG10, TP63, DSTYK, RNF181, ZNF133, SEZ6, EPHA5, KRTAP9-1, IYD, KRT6C, KRAS, KPNA7, ZNF462, IL4R, FGGY, MARCKS, RIPOR1,
PIAS1, ITGA10, OR4K13, ELOVL1, SLC34A1, DOCK10, DAB2IP, FER1L6, TGFBR1, VPS33A, FBLN7, GPR162, INSRR, HIVEP3, COL11A1, EPHA3, ELFN1, APBB3, COG3, SPEF2, RHPN2, ADGRE5, LCN6, PSMC1, HKDC1,
DENND2B, SCAF8, ERCC5, CDK11A, SPATA13, FAM111B, SPRY4, SENP5, BTBD7, TMEM98, TRIM41, DBF4, AGO1, PRSS16, MAP7D3, TUBAL3, NAGLU, CLNS1A, USP26, RPS27, CT47B1, TP53, LRIF1, ARAP2, KRTAP10-5,
TTC32, MN1, PLEKHG4B, MAP1S, TANC2, APBB1, PSMD2, SPINT1, KCNE1, AKAP13, HIVEP1, GPR153, OR52B4, SPATA31D1, ALG9, KLHL38, ABCC11, RFC5, ANKRD35, SGF29, NUP133, LAGE3, ADGRB2, DOCK8, IER5,
UBA6, NCAPG, GRIK2, IGSF9, ARHGAP32, TAS2R8, SEMA5B, OVCH1, ZBTB16, FTCD, YDJC, SMARCA4, ELN, SYNE1, EPB41L4A, POU2F2, ARHGAP10, FUT9, NCOR1, RB1, ZNF337, MAPK4, NAB1, HUS1B, APOBEC3D,
GPR158, FRG1, CAPN3, CCDC74A, ACADS, RELA, NAV1, CDKN1A, FLNB, HNRNPUL1, LRP11, TCP10L2, GAA, KIF21A, SRRT, NKTR, FOXD4L1, FAT3, TSPOAP1, WFDC3, GP2, OR4M1, TSC2, LHPP, SULT1A2,
RALGAPA2, WASH4P, AP2A2, SLC19A2, AGL, ABCA9, TCN1, RNF157, POTEH, ST6GAL1, DEPDC5, ZNF432, KCNA7, DGKQ, ETV6, CPSF6, FRMPD3, COL4A1, RGS3, CCDC106, GRIN3A, COL7A1, C1QTNF9B, POMT1, AGAP3,
PABPC3, WDR75, BTN3A3, MMP16, SCN11A, PDZRN4, FAM178B, AHRR, SART1, FDXACB1, ADGB, PCNX2, NMBR, FBXW7, AKAP12, KIAA1210, PRTFDC1, KMT2C, FAIM2, ZC2HC1C, AHCYL1, PPIL6, HHIP, ING5, PGBD2,
FGF13, SPATA31D4, ALDOC, TNNI3K, C2, ZNF615, GRIN3B, ANKS1A, TPTE2, GOLGA8F, P4HTM, TMLHE

Gene list: OV-7
cell line derived from ovary (Cancer Cell Line Encyclopedia)
